Organism: Homo sapiens
Source: Gene Ontology annotations
Aspect: molecular function
Evidence codes: EXP inferred from experiment; IBA biological aspect of ancestor; IEA electronic annotation; IMP mutant phenotype; ISS sequence or structural similarity; TAS traceable author statement

Genes annotated directly (2):
- NARS2 (asparaginyl-tRNA synthetase 2, mitochondrial): enables, EXP PMID:25385316; IEA; ISS; IBA
- NARS1 (asparaginyl-tRNA synthetase 1): enables, IMP PMID:32738225; EXP PMID:32788587; IMP PMID:9421509; TAS PMID:9421509; 3 more

GO term: asparagine-tRNA ligase activity
Catalysis of the reaction: L-asparagine + ATP + tRNA(Asn) = AMP + Asn-tRNA(Asn) + diphosphate + 2 H+.
Identifier: GO:0004816
Synonyms: asparaginyl-tRNA synthetase activity
Parent terms: is a aminoacyl-tRNA ligase activity
